Organism: Mus musculus
Source: miEAA, miRPathDB GO Biological process mature

microRNAs (3):
mmu-miR-222-3p, mmu-miR-1a-3p, mmu-miR-206-3p

microRNA set: negative regulation of kinase activity
